# Flutamide

Organism: Homo sapiens
Source: Harmonizome dataset CTD Gene-Chemical Interactions
Set type: chemical
Association: gene-chemical associations by manual literature curation
Measurement: association by literature curation

A (trifluoromethyl)benzene that has formula C11H11F3N2O3. (Chemical Entities of Biological Interest Ontology, CHEBI_5132)

Genes (91):
- APP (amyloid beta precursor protein)
- CYP1A2 (cytochrome P450 family 1 subfamily A member 2)
- ACSBG1 (acyl-CoA synthetase bubblegum family member 1)
- UBLCP1 (ubiquitin like domain containing CTD phosphatase 1)
- GCLC (glutamate-cysteine ligase catalytic subunit)
- AKR1B1 (aldo-keto reductase family 1 member B)
- CASP3 (caspase 3)
- TNFRSF11B (TNF receptor superfamily member 11b)
- CYP3A4 (cytochrome P450 family 3 subfamily A member 4)
- FGF2 (fibroblast growth factor 2)
- DDX1 (DEAD-box helicase 1)
- ACAT2 (acetyl-CoA acetyltransferase 2)
- FSHB (follicle stimulating hormone subunit beta)
- IDH1 (isocitrate dehydrogenase (NADP(+)) 1)
- AADAC (arylacetamide deacetylase)
- LMNA (lamin A/C)
- CTNNB1 (catenin beta 1)
- GSR (glutathione-disulfide reductase)
- BCL2 (BCL2 apoptosis regulator)
- GAS6 (growth arrest specific 6)
- ABCB1 (ATP binding cassette subfamily B member 1)
- ALDH2 (aldehyde dehydrogenase 2 family member)
- CAT (catalase)
- NAMPT (nicotinamide phosphoribosyltransferase)
- CYP2C19 (cytochrome P450 family 2 subfamily C member 19)
- FABP3 (fatty acid binding protein 3)
- LEP (leptin)
- ACADL (acyl-CoA dehydrogenase long chain)
- AR (androgen receptor)
- STAR (steroidogenic acute regulatory protein)
- CYP1A1 (cytochrome P450 family 1 subfamily A member 1)
- ACADS (acyl-CoA dehydrogenase short chain)
- CYP11A1 (cytochrome P450 family 11 subfamily A member 1)
- CD38 (CD38 molecule)
- HSPD1 (heat shock protein family D (Hsp60) member 1)
- ALDH1A1 (aldehyde dehydrogenase 1 family member A1)
- GPT (glutamic--pyruvic transaminase)
- FASLG (Fas ligand)
- LHB (luteinizing hormone subunit beta)
- FOXO3 (forkhead box O3)
- GSTP1 (glutathione S-transferase pi 1)
- CHEK2 (checkpoint kinase 2)
- CCL2 (C-C motif chemokine ligand 2)
- SRD5A2 (steroid 5 alpha-reductase 2)
- BCL2L11 (BCL2 like 11)
- CYP2C9 (cytochrome P450 family 2 subfamily C member 9)
- PSEN1 (presenilin 1)
- ABCG2 (ATP binding cassette subfamily G member 2 (JR blood group))
- ATP6V1B2 (ATPase H+ transporting V1 subunit B2)
- ECHS1 (enoyl-CoA hydratase, short chain 1)
- NOS3 (nitric oxide synthase 3)
- IL10 (interleukin 10)
- NR1I2 (nuclear receptor subfamily 1 group I member 2)
- APOE (apolipoprotein E)
- MDH1 (malate dehydrogenase 1)
- ME1 (malic enzyme 1)
- PGAM1 (phosphoglycerate mutase 1)
- TNF (tumor necrosis factor)
- BAD (BCL2 associated agonist of cell death)
- TRAP1 (TNF receptor associated protein 1)
- TF (transferrin)
- ECH1 (enoyl-CoA hydratase 1)
- HMGCS1 (3-hydroxy-3-methylglutaryl-CoA synthase 1)
- BAX (BCL2 associated X, apoptosis regulator)
- ETFDH (electron transfer flavoprotein dehydrogenase)
- PGR (progesterone receptor)
- SERPINA1 (serpin family A member 1)
- IGFBP3 (insulin like growth factor binding protein 3)
- ALDH9A1 (aldehyde dehydrogenase 9 family member A1)
- AKT1 (AKT serine/threonine kinase 1)
- ESR1 (estrogen receptor 1)
- PRDX3 (peroxiredoxin 3)
- CCND2 (cyclin D2)
- KLK3 (kallikrein related peptidase 3)
- HMGB1 (high mobility group box 1)
- CA2 (carbonic anhydrase 2)
- CXCL10 (C-X-C motif chemokine ligand 10)
- IL6 (interleukin 6)
- ESR2 (estrogen receptor 2)
- NKX3-1 (NK3 homeobox 1)
- NGF (nerve growth factor)
- CYP2D6 (cytochrome P450 family 2 subfamily D member 6 (gene/pseudogene))
- NFE2L2 (NFE2 like bZIP transcription factor 2)
- GSTM2 (glutathione S-transferase mu 2)
- TPI1 (triosephosphate isomerase 1)
- RAB11A (RAB11A, member RAS oncogene family)
- ISYNA1 (inositol-3-phosphate synthase 1)
- SOD2 (superoxide dismutase 2)
- IMMT (inner membrane mitochondrial protein)
- IDI1 (isopentenyl-diphosphate delta isomerase 1)
- CCL5 (C-C motif chemokine ligand 5)

Link: http://ctdbase.org/detail.go?type=chem&acc=D005485
